# MP_ABNORMAL_TERMINAL_BRONCHIOLE_MORPHOLOGY

Organism: Mus musculus
Source: MSigDB 2026.2.Mm, Mammalian Phenotype Ontology

any structural anomaly of the last conducting structure of non-respiratory bronchioles; after this point, the airways have alveoli in their walls

Members (10):
Egfr, Nfib, Vangl2, Nr3c1, Timp3, Bag6, Lox, Celsr1, Fbln5, Mmp14

Exact source: MP:0002268
